Organism: Homo sapiens
Source: Human Phenotype Ontology gene annotations
Further genes annotated only to more specific terms: 498

Genes with this phenotype in their diseases (4):
- DHCR7 (7-dehydrocholesterol reductase): Smith-Lemli-Opitz syndrome (ORPHA:818, occasional)
- HSPG2 (heparan sulfate proteoglycan 2): Schwartz-Jampel syndrome (ORPHA:800, occasional)
- RMRP (RNA component of mitochondrial RNA processing endoribonuclease): Cartilage-hair hypoplasia (ORPHA:175, occasional)
- TBCE (tubulin folding cofactor E): Sanjad-Sakati syndrome (ORPHA:2323, occasional)

Phenotype: Aplasia/Hypoplasia affecting the eye
Identifier: HP:0008056
Synonyms: Absent/small eye; Absent/underdeveloped eye
Parent terms: is a Abnormal eye morphology
Child terms with annotated genes: Anophthalmia (73); Microphthalmia (308); Aplasia/Hypoplasia affecting the uvea (132); Aplasia/Hypoplasia affecting the fundus (165); Aplasia/Hypoplasia affecting the anterior segment of the eye (145)
